anon-WO0118547.245 (uncharacterized protein)
Drosophila melanogaster, TFLink, small- and large-scale evidence

Targets (43):
Alg3, alpha-Man-Ib, Atf3, ATPsynbeta, cbt, CenG1A, CG11076, CG17325, CG32017, CG34126, CG34126-RB, CG42305, CG43693, CG46385, CG7148, CG8892, Chro, ci, Drat, eIF2Bbeta, for, Kif3C, l(2)not2, larp, Mio-RE,
Mondo, mRpS23, mts, Nopp140, Pdp1, plx, Rack1, Rho1, RpS3A, Rtnl1, Rtnl1-RD, Sesn, sp3, Ssl1, sug, Top1, Ugalt, yps
